# acyl-L-homoserine-lactone lactonohydrolase activity

Organism: Rattus norvegicus
Source: Gene Ontology annotations
Aspect: molecular function
Evidence codes: IBA biological aspect of ancestor; IEA electronic annotation; ISO sequence orthology

Catalysis of the reaction: H2O + an N-acyl-L-homoserine lactone = H+ + an N-acyl-L-homoserine.

Genes annotated directly (3):
- Pon1 (paraoxonase 1): enables, IEA; IBA; ISO
- Pon2 (paraoxonase 2): enables, IEA; IBA; ISO
- Pon3 (paraoxonase 3): enables, IEA; IBA; ISO

Identifier: GO:0102007
Parent terms: is a lactonohydrolase activity
